# increased histone H3-K9 dimethylation at heterochromatin island during vegetative growth

Organism: Schizosaccharomyces pombe
Source: PomBase single-locus phenotype annotations

A cellular process phenotype observed in the vegetative growth phase of the life cycle in which the dimethylation of lysine at position 9 of histone H3 in one or more heterochromatin islands occurs to a greater extent than normal.

Genes whose perturbation gives this phenotype (5):
- swi6 (heterochromatin (HP1) family chromodomain protein Swi6): swi6delta (deletion, Chromatin immunoprecipitation experiment) PMID:16762840
- git3 (G-protein-coupled receptor Git3): git3delta (deletion, Chromatin immunoprecipitation experiment) PMID:35171902
- iec5 (Ino80 complex subunit Iec5): iec5delta (deletion, Chromatin immunoprecipitation experiment) PMID:33378674
- leo1 (RNA polymerase II-associated Paf1 complex protein Leo1): leo1delta (deletion, Chromatin immunoprecipitation experiment) PMID:29214404
- epe1 (Jmjc domain-containing protein Epe1): epe1delta (deletion, Chromatin immunoprecipitation experiment) PMID:16762840; epe1delta (deletion, Chromatin immunoprecipitation experiment) PMID:22144463

Identifier: FYPO:0006373
Synonyms: increased histone H3 K9 dimethylation at heterochromatin island during vegetative growth; increased histone H3K9 dimethylation at heterochromatin island during vegetative growth; increased histone H3K9me2 at heterochromatin island during vegetative growth; increased histone lysine H3 K9 dimethylation at heterochromatin island during vegetative growth
Parent terms: is a increased histone H3-K9 dimethylation during vegetative growth
